# HESX1 (HESX homeobox 1)

Organism: Homo sapiens
Source: ChEA3 tissue library, liver
Content: genes co-expressed with the factor in samples of this tissue

Co-expressed genes (300):
GEMIN8P4, LIPJ, RP11-849F2.10, PGBD3, RP11-395N6.4, INSM2, SNRPEP4, RPL12P12, KCNK13, HMGCLL1, RP11-84C10.1, SRP54, RP11-195C7.3, DPRXP3, RP11-18B3.3, SCN11A, AKAP3, OR7E100P, EFCC1, ABC12-47964100C23.1, RP4-791C19.1, DPRXP2, EAPP, RP11-434H6.2, CYP51A1P2,
SLC26A5, ANGPTL1, BTBD8, ABHD10, NLRP9P1, RP11-646D13.1, RPL29P33, AXDND1, HSPD1P9, DORIP1, RPS20P5, KLHDC1, GS1-388B5.3, HSPA8P20, PTGES3P3, ADCYAP1R1, SSR1P2, SEPHS1P6, CYP51A1P1, CTD-2278B20.1, VPS25P1, AC073476.1, RP11-201O14.2, SNX18P4, RP1-136J15.5,
OMA1, LCA5L, TPT1P3, RP11-416L21.1, B3GAT3P1, USPL1, H1-8, SETP17, AC136289.1, RPS3AP5, RP11-351I24.3, RP11-91K8.2, AC007327.6, KLHDC2, TECTA, GMFBP1, TAFA1, NUTF2P8, EIF4A1P6, CTSLP4, RP11-768G7.1, XXCOS-LUCA11.5, LYPLA2P2, RP11-466F5.4, C11orf65,
NUS1P1, COL6A6, MDGA2, TRDV2, LRRC74A, LRRIQ3, DNAJB8, ALKBH1, RPL22P11, RP11-255B23.1, RP11-708L7.7, TRAPPC6B, RP11-545A16.3, PSMD10P3, RP11-778J16.2, FAM177A1, HIF1AP1, RP4-560B9.6, POLR3F, RP11-298I3.5, POM121L4P, MAGOH3P, HNRNPA1P24, RP11-629F19.1, RP11-289I10.2,
RP11-83M16.3, PROS2P, RPL23AP89, UBE2Q2P10, API5P1, RPL10AP5, MC4R, CTD-2540L5.9, RP11-1074O12.1, RP11-730A19.9, TPT1P2, RP11-49I11.3, TPT1P14, P2RY14, CNBP, DTD2, RP11-641C17.4, RNF7P1, RPS24P13, SLC25A31, ABCD3, RCC2P7, RP11-777F6.3, ALKBH8, RP11-327P2.7,
ISY1-RAB43, BLZF2P, SETP14, CFL2, RP11-864N7.2, RP5-1163L11.2, CDK7P1, RP11-18M17.1, AC005086.3, RP11-761B3.1, PTGES3P2, RP11-259P15.4, TPK1, HMGN1P3, BANF1P1, ANKRD34B, NKAPL, AC073464.4, UBE2FP3, ABCA4, CTD-2302E22.5, RHOQP1, PSMC1, UBA5, AP000620.1,
AC011742.3, RP11-345J4.3, RNF214, SERBP1P1, FSBP, ENSAP2, RP11-647O20.1, RP11-722G7.1, ARHGAP5, SCFD1, AF186192.5, AHCYP5, MBIP, ASB14, NRL, PTGES3P1, AP000857.2, EML5, ARGFXP1, ASTE1, CTB-159G17.4, AC016629.7, OR4D6, RP11-501M7.1, ARHGAP20,
CCDC185, RPS12P2, SEPTIN7P1, SMARCE1P6, RNF148, SMIM35, NUDT10, HECTD1, TMEM132D, SPIC, TOMM20L, CCDC126, PTTG1P1, RP11-740N7.3, CTD-2114J12.1, TMCO5B, RP5-1052I5.2, LRRC9, RNF13, ZNF582, SLC35A5, WDR5B, CTB-50E14.5, LRRC40, RP11-603K19.1,
NKAPD1, PA2G4P2, RP13-672B3.2, PPIHP1, PPP1R10P1, HNRNPCP9, HSPB1P2, RP11-114G11.3, RP1-146I3.1, OVGP1, SIRT4, CDADC1, GTF2IRD2P1, FPGT, PKMP3, RP11-561B11.2, RP11-218F4.2, RP4-714D9.4, RP11-545J16.1, RPL23AP94, CBX5P1, EMBP1, RP11-91A18.1, EIF2S1, RFXAP,
RP11-643G16.3, POLR3DP1, ST13P10, KCNT1, RP11-49I11.2, RTP1, RPL36AP21, KAT14, PRORP, ZW10, HSPE1P2, MATCAP2, RP11-259F16.3, DIRAS3, BTLA, UBE2D3P3, FAM228A, LINC00266-2P, EEF1B2P3, PLSCR2, CTAGE16P, RP4-635E18.9, C11orf71, VIPAS39, RP5-1028K7.3,
AGBL2, CBX3P4, DDX20, ZNF155, OR3D1P, RP11-114M1.3, SAMM50P1, KCTD18, RP11-5P22.1, C20orf202, PSMC1P11, CEPT1, CTNNA3, RPL5P28, ACAD11, VN1R8P, KLHL31, RP11-213G2.3, NF1P5, RPL36AP45, PPIAP16, BIRC2, GDI2P2, GPR135, RP11-216M21.9,
FBXL3, PRPF39, AC104534.3, ZNF479, KRT27, SETDB2, ANKRA2, SLC5A4P1, P2RX3, AC092570.3, TPTE2, NPM1P17, RP1-95L4.4, TBC1D23, GFM2, OR7E15P, BNIP3P19, SLC35B3, STYX, OR4D11, RP1-172N19.4, OR10T1P, AC152010.1, OR10K1, GTPBP8
